ANK2 (Homo sapiens): relations recorded in MSigDB transcription factor motif sets

ANK2 has its expression controlled by CREB1; DBP; E4F1; EN1; FOXF2; GATA1; LEF1; MEIS1; MYB; MYOD1; NHLH1; PAX4; PRRX2; REPIN1; RFX1; SOX5; TCF3; TFAP4; TLX2; ZBTB18.